GO0034115 negative regulation of heterotypic cell cell adhesion
Rattus norvegicus, miEAA, miRWalk GO mature

microRNAs (1):
rno-miR-146a-5p
